Set: regulation of translational initiation
Species: Homo sapiens
Database: Harmonizome dataset GO Biological Process Annotations 2025
Description: Any process that modulates the frequency, rate or extent of translational initiation. (Gene Ontology, GO_0006446)
Link: http://amigo.geneontology.org/amigo/term/GO:0006446
Set type: biological process
Association: gene-biological process associations from curated gene annotations
Measurement: association by literature curation

Genes (70):
- AGO2 (argonaute RISC catalytic component 2)
- ALKBH1 (alkB homolog 1, histone H2A dioxygenase)
- BOLL (boule RNA binding protein)
- BZW1 (basic leucine zipper and W2 domains 1)
- BZW2 (basic leucine zipper and W2 domains 2)
- C8orf88 (chromosome 8 open reading frame 88)
- CCL5 (C-C motif chemokine ligand 5)
- CSDE1 (cold shock domain containing E1)
- CTIF (cap binding complex dependent translation initiation factor)
- DAZ1 (deleted in azoospermia 1)
- DAZ2 (deleted in azoospermia 2)
- DAZ3 (deleted in azoospermia 3)
- DAZ4 (deleted in azoospermia 4)
- DAZL (deleted in azoospermia like)
- DDX1 (DEAD-box helicase 1)
- DDX3X (DEAD-box helicase 3 X-linked)
- DNAJC3 (DnaJ heat shock protein family (Hsp40) member C3)
- EIF1 (eukaryotic translation initiation factor 1)
- EIF1B (eukaryotic translation initiation factor 1B)
- EIF2AK1 (eukaryotic translation initiation factor 2 alpha kinase 1)
- EIF2AK2 (eukaryotic translation initiation factor 2 alpha kinase 2)
- EIF2AK3 (eukaryotic translation initiation factor 2 alpha kinase 3)
- EIF2AK4 (eukaryotic translation initiation factor 2 alpha kinase 4)
- EIF2B2 (eukaryotic translation initiation factor 2B subunit beta)
- EIF2B5 (eukaryotic translation initiation factor 2B subunit epsilon)
- EIF3B (eukaryotic translation initiation factor 3 subunit B)
- EIF3E (eukaryotic translation initiation factor 3 subunit E)
- EIF3H (eukaryotic translation initiation factor 3 subunit H)
- EIF4A2 (eukaryotic translation initiation factor 4A2)
- EIF4B (eukaryotic translation initiation factor 4B)
- EIF4E2 (eukaryotic translation initiation factor 4E family member 2)
- EIF4EBP1 (eukaryotic translation initiation factor 4E binding protein 1)
- EIF4EBP2 (eukaryotic translation initiation factor 4E binding protein 2)
- EIF4EBP3 (eukaryotic translation initiation factor 4E binding protein 3)
- EIF4G1 (eukaryotic translation initiation factor 4 gamma 1)
- EIF4G2 (eukaryotic translation initiation factor 4 gamma 2)
- EIF4G3 (eukaryotic translation initiation factor 4 gamma 3)
- EIF4H (eukaryotic translation initiation factor 4H)
- EIF5 (eukaryotic translation initiation factor 5)
- EIF5B (eukaryotic translation initiation factor 5B)
- FMR1 (fragile X messenger ribonucleoprotein 1)
- GIGYF2 (GRB10 interacting GYF protein 2)
- HABP4 (hyaluronan binding protein 4)
- HSPB1 (heat shock protein family B (small) member 1)
- IMPACT (impact RWD domain protein)
- KHDRBS1 (KH RNA binding domain containing, signal transduction associated 1)
- KLHL25 (kelch like family member 25)
- LARP1 (La ribonucleoprotein 1, translational regulator)
- MIF4GD (MIF4G domain containing)
- MTIF2 (mitochondrial translational initiation factor 2)
- MTOR (mechanistic target of rapamycin kinase)
- NCBP1 (nuclear cap binding protein subunit 1)
- NCBP2 (nuclear cap binding protein subunit 2)
- NPM1 (nucleophosmin 1)
- PAIP1 (poly(A) binding protein interacting protein 1)
- PAIP2 (poly(A) binding protein interacting protein 2)
- PAIP2B (poly(A) binding protein interacting protein 2B)
- POLR2G (RNA polymerase II subunit G)
- PPP1CA (protein phosphatase 1 catalytic subunit alpha)
- PPP1R15A (protein phosphatase 1 regulatory subunit 15A)
- RBM4 (RNA binding motif protein 4)
- RPS6KB1 (ribosomal protein S6 kinase B1)
- RPS6KB2 (ribosomal protein S6 kinase B2)
- SCRIB (scribble planar cell polarity protein)
- TPR (translocated promoter region, nuclear basket protein)
- UHMK1 (U2AF homology motif kinase 1)
- YTHDF1 (YTH N6-methyladenosine RNA binding protein F1)
- YTHDF2 (YTH N6-methyladenosine RNA binding protein F2)
- YTHDF3 (YTH N6-methyladenosine RNA binding protein F3)
- ZNF598 (zinc finger protein 598, E3 ubiquitin ligase)
